PD217762
Homo sapiens, Probes & Drugs

Targets (4):
- DRD2 (dopamine receptor D2): cellular pActivity 6.35
- HTR1A (5-hydroxytryptamine receptor 1A): biochemical pActivity 7.8; cellular pActivity 7.8
- HTR2A (5-hydroxytryptamine receptor 2A): cellular pActivity 6.5
- HTR7 (5-hydroxytryptamine receptor 7): biochemical pActivity 9.22; cellular pActivity 8.72
